# 8505C

Organism: Homo sapiens
Source: Harmonizome dataset COSMIC Cell Line Gene CNV Profiles
Set type: cell line
Association: gene-cell line associations by copy number variation of gene across cell lines
Measurement: copy number variation by microarray

Established from undifferentiated thyroid carcinomas of a 78 year old female patient. (BRENDA Tissue and Enzyme Source Ontology, BTO_0005550)

Low copy number (21):
- LOC100288637 (OTU deubiquitinase 7A pseudogene)
- ARHGAP11B (Rho GTPase activating protein 11B)
- CBFB (core-binding factor subunit beta)
- PHAF1 (phagophore assembly factor 1)
- OR2T34 (olfactory receptor family 2 subfamily T member 34)
- FAM90A10 (family with sequence similarity 90 member A10)
- SPAG11A (sperm associated antigen 11A)
- FAM90A7 (family with sequence similarity 90 member A7)
- DEFB107B (defensin beta 107B)
- DEFB107A (defensin beta 107A)
- DEFB105A (defensin beta 105A)
- DEFB104B (defensin beta 104B)
- DEFB106A (defensin beta 106A)
- DEFB4B (defensin beta 4B)
- SPAG11B (sperm associated antigen 11B)
- DEFB103A (defensin beta 103A)
- OR2T11 (olfactory receptor family 2 subfamily T member 11)
- OR2T10 (olfactory receptor family 2 subfamily T member 10)
- PSG4 (pregnancy specific beta-1-glycoprotein 4)
- LOC284344 (uncharacterized LOC284344)
- CES1P1 (carboxylesterase 1 pseudogene 1)
